Organism: Gallus gallus
Source: Gene Ontology annotations
Aspect: biological process
Evidence codes: IEA electronic annotation

Genes annotated directly (1):
- CHP1 (calcineurin like EF-hand protein 1): involved in, IEA

Further genes annotated to more specific terms (5):
ACSL3 DGKH PITPNM1 PITPNM2 PLCH2

GO term: positive regulation of phospholipid biosynthetic process
Any process that activates or increases the frequency, rate or extent of the chemical reactions and pathways resulting in the formation of phospholipids.
Identifier: GO:0071073
Synonyms: positive regulation of phospholipid anabolism; positive regulation of phospholipid biosynthesis; positive regulation of phospholipid formation; positive regulation of phospholipid synthesis; up regulation of phospholipid biosynthetic process; up-regulation of phospholipid biosynthetic process
Parent terms: is a positive regulation of lipid biosynthetic process; is a regulation of phospholipid biosynthetic process; is a positive regulation of phospholipid metabolic process
Regulates: positively regulates phospholipid biosynthetic process
Child terms with annotated genes: positive regulation of 1-phosphatidyl-1D-myo-inositol 4,5-bisphosphate biosynthetic process (4); positive regulation of phosphatidylcholine biosynthetic process (1)
